Organism: Homo sapiens
Source: Harmonizome dataset GO Biological Process Annotations 2025
Set type: biological process
Association: gene-biological process associations from curated gene annotations
Measurement: association by literature curation

Genes (12):
EP300, KLHL22, LARS1, MTOR, RPTOR, RRAGD, SESN1, SESN2, SESN3, STAMBPL1, UBR1, UBR2

Set: cellular response to L-leucine
Link: http://amigo.geneontology.org/amigo/term/GO:0071233
